# protein phosphatase 4 complex

Organism: Dictyostelium discoideum
Source: Gene Ontology annotations
Aspect: cellular component
Evidence codes: IBA biological aspect of ancestor; IDA direct assay; IEA electronic annotation

A protein serine/threonine phosphatase complex formed by the catalytic subunit of protein phosphatase 4 plus one or more regulatory subunits.

Genes annotated directly (3):
- ppr2 (protein phosphatase 4 regulatory subunit 2): part of, IDA PMID:17353263; IEA; IBA
- ppp4C (protein phosphatase 4 catalytic subunit): part of, IDA PMID:17353263
- smkA (EVH1 domain-containing protein): part of, IDA PMID:17353263; IBA

Identifier: GO:0030289
Parent terms: is a protein serine/threonine phosphatase complex
